# BIOCHANIN A, DIMETHYL ETHER

Organism: Homo sapiens
Source: Probes & Drugs

Targets (8):
- KDM4E (lysine demethylase 4E): biochemical pActivity 4.4
- ALDH1A1 (aldehyde dehydrogenase 1 family member A1): biochemical pActivity 4.4
- CYP3A4 (cytochrome P450 family 3 subfamily A member 4): biochemical pActivity 4.7
- RORC (RAR related orphan receptor C): biochemical pActivity 4.8
- HSD17B10 (hydroxysteroid 17-beta dehydrogenase 10): biochemical pActivity 4.5
- FFP: biochemical pActivity 4.5
- RAB9A (RAB9A, member RAS oncogene family): biochemical pActivity 5.5
- NPC1 (NPC intracellular cholesterol transporter 1): biochemical pActivity 5.45
